gamma-butyrobetaine dioxygenase activity
Homo sapiens, Gene Ontology annotations

Catalysis of the reaction: 2-oxoglutarate + 4-(trimethylammonio)butanoate + O2 = carnitine + CO2 + succinate.

Identifier: GO:0008336
Synonyms: g-butyrobetaine dioxygenase activity; gamma-butyrobetaine,2-oxoglutarate dioxygenase activity
Parent terms: is a 2-oxoglutarate-dependent dioxygenase activity
Aspect: molecular function
Evidence codes: EXP inferred from experiment; IBA biological aspect of ancestor; IDA direct assay; IEA electronic annotation; ISS sequence or structural similarity

Genes annotated directly (1):
- BBOX1 (gamma-butyrobetaine hydroxylase 1): enables, EXP PMID:20599753; IDA PMID:20599753; EXP PMID:9753662; IDA PMID:9753662; 3 more
